# embryonic hemocyte primordium

Organism: Drosophila melanogaster
Source: Alliance of Genome Resources curated wild-type expression

Morphologically-distinguishable head mesoderm region that gives rise to prohemocytes, dividing until embryonic stage 12 (Evans et al., 2003). These prohemocytes differentiate by the end of embryogenesis, with most plasmatocytes migrating to other parts of the embryo and most crystal cells remaining close to their point of origin (Evans et al., 2003).

Genes expressed here (7):
- asrij (asrij): (embryonic stage 8, RNA in situ) PMID:12690451
- CHES-1-like (Checkpoint suppressor 1-like): (embryonic stage 9, RNA in situ) PMID:14745961; (embryonic stage 8, RNA in situ) PMID:14745961
- gcm (glial cells missing): (embryonic stage 11, in situ reporter) PMID:23276603; (late extended germ band stage, in situ reporter) PMID:23276603; 4 more
- moody (moody): (embryonic stage 9, RNA in situ) PMID:14691551
- srp (serpent): (embryonic stage 12, in situ reporter) PMID:21386906; (embryonic stage 11, in situ reporter) PMID:21386906; 2 more
- Srrm1 (Serine-arginine repetitive matrix 1): (embryonic stage 14, immunohistochemistry) PMID:24907259; (embryonic stage 13, immunohistochemistry) PMID:24907259
- ush (u-shaped): (embryonic stage 11, RNA in situ) PMID:10861002; (embryonic stage 9, RNA in situ) PMID:11597829

Further genes annotated to more specific terms (129):
CG8289, CG5854, scf, Arf6, CG8036, l(1)G0196, sgl, MFS12, Tsp2A, Arl8, MFS15, Sec24CD, nAChRalpha2, ifc, PH4alphaEFB, cv-d, Nagk, vri, CG11200, CG8034, CG10413, CG4829, ZnT63C, Rac2, Nhe2,
vkg, fok, cpb, Keap1, CG30043, CG15695, Cln7, shep, shv, TRAM, CG1092, NtR, CG5958, CG9663, SPARC, Bsg, CG5853, yki, CG8745, lz, Gale, jing, MESR3, CG32486, Ugt37D1,
Xbp1, Cortactin, Snx1, cib, Rab5, Cyp305a1, CG15211, Cat, Dred, GlcAT-P, slp1, CDase, Gtpx, Sr-CI, CG31431, CG11714, ry, Ugt317A1, Ilp4, ERp60, mrva, gb, ttk, sel, Hexo2,
Cyp310a1, nAChRbeta3, phu, zfh1, CG9171, Vha68-2, NimC4, Gmppa, P5cr-2, kay, CG32982, gt, nclb, Ack-like, kermit, fat-spondin, Col4a1, sn, RhoL, Pfrx, Kaz-m1, Dip-C, CG5850, CG3597, CG10286,
CG1637, Lime, Pxn, Mvl, sau, Ugt50B3, CD98hc, Npc2g, TM9SF2, Pepck1, CG6805, Dgat2, Rab8, Surf4, l(1)G0320, betaTub60D, bgm, eIF3j, crq, dpr17, IP3K2, car, aay, nemy, Adf1,
CrebA, Adgf-A, Fer2LCH, Fkbp14

Identifier: FBbt:00005247
Synonyms: embryonic haemocyte primordium
Parent terms: is a developing embryonic structure; is a primordium; is a head mesoderm derivative; part of head mesoderm
Child terms with annotated genes: plasmatocyte primordium (122); crystal cell primordium (23)
